nuclear cap binding complex (GO:0005846)
Mus musculus, miEAA, GO Annotations indirect mature

microRNAs (30):
- mmu-miR-380-5p
- mmu-miR-882
- mmu-miR-717
- mmu-miR-3071-5p
- mmu-miR-1896
- mmu-miR-5119
- mmu-miR-329-3p
- mmu-miR-709
- mmu-miR-3070-2-3p
- mmu-miR-669n
- mmu-miR-185-5p
- mmu-miR-3068-5p
- mmu-miR-5114
- mmu-miR-3083-5p
- mmu-miR-3066-5p
- mmu-miR-804
- mmu-miR-539-5p
- mmu-miR-362-3p
- mmu-miR-1964-5p
- mmu-miR-3070-3p
- mmu-miR-1195
- mmu-miR-129-5p
- mmu-miR-3089-5p
- mmu-miR-3473b
- mmu-miR-3473c
- mmu-miR-3474
- mmu-miR-3097-3p
- mmu-miR-3473a
- mmu-miR-5135
- mmu-miR-340-5p
